Organism: Homo sapiens
Source: Harmonizome dataset HMDB Metabolites of Enzymes
Set type: metabolite
Association: protein-metabolite associations by manual literature curation
Measurement: association by literature curation

Genes (101):
- SCD (stearoyl-CoA desaturase)
- GPAT2 (glycerol-3-phosphate acyltransferase 2, mitochondrial)
- NUDT7 (nudix hydrolase 7)
- FABP3 (fatty acid binding protein 3)
- ACOT7 (acyl-CoA thioesterase 7)
- FABP2 (fatty acid binding protein 2)
- SLC27A3 (solute carrier family 27 member 3)
- ACOX3 (acyl-CoA oxidase 3, pristanoyl)
- DBT (dihydrolipoamide branched chain transacylase E2)
- ACSL3 (acyl-CoA synthetase long chain family member 3)
- ACBD3 (acyl-CoA binding domain containing 3)
- DGAT2 (diacylglycerol O-acyltransferase 2)
- ACADM (acyl-CoA dehydrogenase medium chain)
- DBI (diazepam binding inhibitor, acyl-CoA binding protein)
- AWAT1 (acyl-CoA wax alcohol acyltransferase 1)
- SLC27A2 (solute carrier family 27 member 2)
- IVD (isovaleryl-CoA dehydrogenase)
- TRMO (tRNA methyltransferase O)
- ACSM2A (acyl-CoA synthetase medium chain family member 2A)
- ACOX1 (acyl-CoA oxidase 1)
- ACSM1 (acyl-CoA synthetase medium chain family member 1)
- AGPAT3 (1-acylglycerol-3-phosphate O-acyltransferase 3)
- ALDH6A1 (aldehyde dehydrogenase 6 family member A1)
- ACADSB (acyl-CoA dehydrogenase short/branched chain)
- LPCAT1 (lysophosphatidylcholine acyltransferase 1)
- MOGAT2 (monoacylglycerol O-acyltransferase 2)
- AGPAT5 (1-acylglycerol-3-phosphate O-acyltransferase 5)
- ACOX2 (acyl-CoA oxidase 2)
- ACAA2 (acetyl-CoA acyltransferase 2)
- ACOT1 (acyl-CoA thioesterase 1)
- FAR2 (fatty acyl-CoA reductase 2)
- BCKDHA (branched chain keto acid dehydrogenase E1 subunit alpha)
- ACADVL (acyl-CoA dehydrogenase very long chain)
- AGPAT4 (1-acylglycerol-3-phosphate O-acyltransferase 4)
- MOGAT3 (monoacylglycerol O-acyltransferase 3)
- PPARA (peroxisome proliferator activated receptor alpha)
- GLYAT (glycine-N-acyltransferase)
- GLYATL1 (glycine-N-acyltransferase like 1)
- ACAD9 (acyl-CoA dehydrogenase family member 9)
- ACSF2 (acyl-CoA synthetase family member 2)
- LIPC (lipase C, hepatic type)
- GPAT3 (glycerol-3-phosphate acyltransferase 3)
- ACSL5 (acyl-CoA synthetase long chain family member 5)
- ACOT8 (acyl-CoA thioesterase 8)
- SLC27A5 (solute carrier family 27 member 5)
- ACAD10 (acyl-CoA dehydrogenase family member 10)
- AWAT2 (acyl-CoA wax alcohol acyltransferase 2)
- AGPAT2 (1-acylglycerol-3-phosphate O-acyltransferase 2)
- PPARD (peroxisome proliferator activated receptor delta)
- FAR1 (fatty acyl-CoA reductase 1)
- ACSM4 (acyl-CoA synthetase medium chain family member 4)
- ACBD4 (acyl-CoA binding domain containing 4)
- BCKDHB (branched chain keto acid dehydrogenase E1 subunit beta)
- ACOT4 (acyl-CoA thioesterase 4)
- PPARG (peroxisome proliferator activated receptor gamma)
- ACSL4 (acyl-CoA synthetase long chain family member 4)
- AASDH (aminoadipate-semialdehyde dehydrogenase)
- MECR (mitochondrial trans-2-enoyl-CoA reductase)
- ACSM5 (acyl-CoA synthetase medium chain family member 5)
- ACADS (acyl-CoA dehydrogenase short chain)
- ACSL6 (acyl-CoA synthetase long chain family member 6)
- GPAT4 (glycerol-3-phosphate acyltransferase 4)
- DGAT1 (diacylglycerol O-acyltransferase 1)
- ACAD8 (acyl-CoA dehydrogenase family member 8)
- LPCAT4 (lysophosphatidylcholine acyltransferase 4)
- ACSBG1 (acyl-CoA synthetase bubblegum family member 1)
- GCDH (glutaryl-CoA dehydrogenase)
- ACSM6 (acyl-CoA synthetase medium chain family member 6)
- ACSM2B (acyl-CoA synthetase medium chain family member 2B)
- LCLAT1 (lysocardiolipin acyltransferase 1)
- HADHA (hydroxyacyl-CoA dehydrogenase trifunctional multienzyme complex subunit alpha)
- GNPAT (glyceronephosphate O-acyltransferase)
- ACOT2 (acyl-CoA thioesterase 2)
- ACSL1 (acyl-CoA synthetase long chain family member 1)
- AGPAT1 (1-acylglycerol-3-phosphate O-acyltransferase 1)
- SLC27A4 (solute carrier family 27 member 4)
- ECI2 (enoyl-CoA delta isomerase 2)
- HADHB (hydroxyacyl-CoA dehydrogenase trifunctional multienzyme complex subunit beta)
- SOAT2 (sterol O-acyltransferase 2)
- ACBD5 (acyl-CoA binding domain containing 5)
- SLC27A1 (solute carrier family 27 member 1)
- PECR (peroxisomal trans-2-enoyl-CoA reductase)
- ACSBG2 (acyl-CoA synthetase bubblegum family member 2)
- ACOT9 (acyl-CoA thioesterase 9)
- GPAM (glycerol-3-phosphate acyltransferase, mitochondrial)
- SOAT1 (sterol O-acyltransferase 1)
- MOGAT1 (monoacylglycerol O-acyltransferase 1)
- BRD1 (bromodomain containing 1)
- ACOXL (acyl-CoA oxidase like)
- DGAT2L6 (diacylglycerol O-acyltransferase 2 like 6)
- ACAA1 (acetyl-CoA acyltransferase 1)
- ACSF3 (acyl-CoA synthetase family member 3)
- ACBD6 (acyl-CoA binding domain containing 6)
- ACBD7 (acyl-CoA binding domain containing 7)
- ACAD11 (acyl-CoA dehydrogenase family member 11)
- LPCAT3 (lysophosphatidylcholine acyltransferase 3)
- BAAT (bile acid-CoA:amino acid N-acyltransferase)
- ACSM3 (acyl-CoA synthetase medium chain family member 3)
- ACOT11 (acyl-CoA thioesterase 11)
- GLYATL2 (glycine-N-acyltransferase like 2)
- ACADL (acyl-CoA dehydrogenase long chain)

Gene set: Glutaconyl-CoA
Link: http://www.hmdb.ca/metabolites/HMDB01290
